# nucleosome assembly (GO:0006334)

Organism: Caenorhabditis elegans
Source: WormEnrichr library GO Biological Process AutoRIF
Set type: genes linked to the term through PubMed papers that mention both

Genes (9):
- knl-2 (Kinetochore null protein 2)
- nap-1 (Nucleosome assembly protein 1-like 1)
- daf-16 (Forkhead box protein O)
- cya-2 (Cyclin-like domain-containing protein)
- ceh-18 (Homeobox protein ceh-18;POU domain protein)
- hmg-1.2 (High mobility group protein 1.2)
- hsp-16.1 (Heat shock protein Hsp-16.1/Hsp-16.11)
- hif-1 (Hypoxia-inducible factor 1;PAS domain-containing protein)
- nurf-1 (Bromo domain-containing protein;Bromodomain-containing protein;DDT domain-containing protein;Nucleosome-remodeling factor subunit NURF301;Nucleosome-remodeling factor subunit NURF301-like)
